# lateral line primordium

Organism: Danio rerio
Source: FishEnrichr library Phenotype GeneRIF Predicted zscore
Set type: genes predicted for the term from their co-expression with genes already linked to it

Genes (89):
- ackr3b (atypical chemokine receptor 3b)
- alcamb (activated leukocyte cell adhesion molecule b)
- bmp2b (bone morphogenetic protein 2b)
- boc (BOC cell adhesion associated, oncogene regulated)
- cdh2 (cadherin 2, type 1, N-cadherin (neuronal))
- cdx4 (caudal type homeobox 4)
- celf1 (cugbp, Elav-like family member 1)
- cers2b (ceramide synthase 2b)
- cnn2 (calponin 2)
- crabp2b (cellular retinoic acid binding protein 2, b)
- cxcl12b (C-X-C motif chemokine ligand 12b)
- cyp17a1 (cytochrome P450 family 17 subfamily A member 1)
- cyp26c1 (cytochrome P450 family 26 subfamily C member 1)
- dld (deltaD)
- dlx3b (distal-less homeobox 3b)
- ednraa (endothelin receptor type Aa)
- efnb2b (ephrin B2b)
- egfra (epidermal growth factor receptor a (erythroblastic leukemia viral (v-erb-b) oncogene homolog, avian))
- ephb4a (eph receptor B4a)
- ephb4b (eph receptor B4b)
- fbn3 (fibrillin 3)
- fgf3 (fibroblast growth factor 3)
- fgfr2 (fibroblast growth factor receptor 2)
- fosl2 (FOS like 2, AP-1 transcription factor subunit)
- foxc1a (forkhead box C1a)
- frem1b (Fras1 related extracellular matrix 1b)
- fzd7a (frizzled class receptor 7a)
- gli1 (GLI family zinc finger 1)
- gli2a (GLI family zinc finger 2a)
- gli2b (GLI family zinc finger 2b)
- gna13a (G protein subunit alpha 13a)
- gpc4 (glypican 4)
- greb1 (growth regulating estrogen receptor binding 1)
- hapln1a (hyaluronan and proteoglycan link protein 1a)
- her1 (hairy-related 1)
- her8a (hairy-related 8a)
- hes1 (hes family bHLH transcription factor 1)
- hey1 (hes related family bHLH transcription factor with YRPW motif 1)
- hmcn2 (hemicentin 2)
- hnf1ba (HNF1 homeobox Ba)
- hoxb1a (homeobox B1a)
- hoxd4a (homeobox D4a)
- igf2bp1 (insulin like growth factor 2 mRNA binding protein 1)
- itga8 (integrin subunit alpha 8)
- kif7 (kinesin family member 7)
- kitlga (kit ligand a)
- klf6a (KLF transcription factor 6a)
- krt8 (keratin 8)
- lama1 (laminin subunit alpha 1)
- lama5 (laminin subunit alpha 5)
- lamb1a (laminin subunit beta 1a)
- lrp5 (low density lipoprotein receptor-related protein 5)
- meox1 (mesenchyme homeobox 1)
- mmp15b (matrix metallopeptidase 15b)
- msgn1 (mesogenin 1)
- musk (muscle, skeletal, receptor tyrosine kinase)
- myf5 (myogenic factor 5)
- myod1 (myogenic differentiation 1)
- net1 (neuroepithelial cell transforming 1)
- nkx2.7 (NK2 transcription factor related 7)
- nog1 (noggin 1)
- nrarpa (NOTCH regulated ankyrin repeat protein a)
- nrarpb (NOTCH regulated ankyrin repeat protein b)
- pard6gb (par-6 family cell polarity regulator gamma b)
- pbx4 (pre-B-cell leukemia transcription factor 4)
- pcdh18b (protocadherin 18b)
- pdgfra (platelet-derived growth factor receptor, alpha polypeptide)
- plod1a (procollagen-lysine, 2-oxoglutarate 5-dioxygenase 1a)
- ptch2 (patched 2)
- qkia (QKI, KH domain containing, RNA binding a)
- sec31a (SEC31 homolog A, COPII coat complex component)
- serpinh1b (serpin peptidase inhibitor, clade H (heat shock protein 47), member 1b)
- six1b (SIX homeobox 1b)
- slc26a6l1 (solute carrier family 26 member 6, like 1)
- slc4a2a (solute carrier family 4 member 2a)
- smo (smoothened, frizzled class receptor)
- spns2 (SPNS lysolipid transporter 2, sphingosine-1-phosphate)
- spry4 (sprouty homolog 4 (Drosophila))
- srgap2 (SLIT-ROBO Rho GTPase activating protein 2)
- sulf1 (sulfatase 1)
- tbx16l (T-box transcription factor 16, like)
- tcf7l1b (transcription factor 7 like 1b)
- tfap2c (transcription factor AP-2 gamma (activating enhancer binding protein 2 gamma))
- tll1 (tolloid-like 1)
- tshz3b (teashirt zinc finger homeobox 3b)
- wls (Wnt ligand secretion mediator)
- wnt3a (wingless-type MMTV integration site family, member 3A)
- wnt5b (wingless-type MMTV integration site family, member 5b)
- zbtb16a (zinc finger and BTB domain containing 16a)
